# abnormal female reproductive system physiology

Organism: Mus musculus
Source: Mouse Genome Informatics, Mammalian Phenotype annotations of single-gene genotypes
Further genes annotated only to more specific terms: 891

any functional anomaly of the female organs associated with producing offspring

Genes whose perturbation gives this phenotype (25):
- Adgrd1 (adhesion G protein-coupled receptor D1): Adgrd1<tm1b(EUCOMM)Wtsi>/Adgrd1<tm1b(EUCOMM)Wtsi>
- Agr2 (anterior gradient 2): Agr2<tm1.1Lex>/Agr2<tm1.1Lex> PMID:23209296
- C3 (complement component 3): C3<tm1Crr>/C3<tm1Crr> PMID:19205046
- Cdk4 (cyclin dependent kinase 4): Cdk4<tm1Bbd>/Cdk4<tm1Bbd> PMID:10319860
- Cenpb (centromere protein B): Cenpb<tm1Khac>/Cenpb<tm1Khac> PMID:10645947
- Chaserr (CHD2 adjacent suppressive regulatory RNA): Chaserr<em1Wei>/Chaserr<+> PMID:31704914; Chaserr<em2Wei>/Chaserr<+> PMID:31704914
- Eef2k (eukaryotic elongation factor-2 kinase): Eef2k<tm1Agry>/Eef2k<tm1Agry> PMID:24582807
- Esr1 (estrogen receptor 1 (alpha)): Esr1<tm1Ksk>/Esr1<tm1Ksk> PMID:8248223
- Fut2 (fucosyltransferase 2): Fut2<tm1Sdo>/Fut2<tm1Sdo> PMID:14967068; Fut2<tm1Sdo>/Fut2<tm1Sdo> PMID:15213174
- Gm13030 (predicted gene 13030): Gm13030<em1Ploen>/Gm13030<em1Ploen> PMID:31436535
- Gnrh1 (gonadotropin releasing hormone 1): Gnrh1<tm1.1Hjn>/Gnrh1<tm1.1Hjn> PMID:21368045
- Gnrhr (gonadotropin releasing hormone receptor): Gnrhr<Gt(181A6)Cmhd>/Gnrhr<Gt(181A6)Cmhd> PMID:20068010
- Gpr3 (G-protein coupled receptor 3): Gpr3<tm1Cled>/Gpr3<tm1Cled> PMID:15956199
- Ido1 (indoleamine 2,3-dioxygenase 1): Ido1<tm1.1Mkks>/Ido1<tm1.1Mkks> PMID:25602015
- Ifng (interferon gamma): Ifng<tm1Yiw>/Ifng<tm1Yiw> PMID:10639149
- Kdm3b (KDM3B lysine (K)-specific demethylase 3B): Kdm3b<tm1Jxu>/Kdm3b<tm1Jxu> PMID:25892958
- Kif19a (kinesin family member 19A): Kif19a<tm1Noh>/Kif19a<tm1Noh> PMID:23168168
- Ncoa3 (nuclear receptor coactivator 3): Ncoa3<tm1Jxu>/Ncoa3<tm1Jxu> PMID:10823921
- Pcsk6 (proprotein convertase subtilisin/kexin type 6): Pcsk6<tm1Rob>/Pcsk6<tm1Rob> PMID:21183657
- Postn (periostin, osteoblast specific factor): Postn<tm1Sjc>/Postn<tm1Sjc> PMID:16314533
- Prf1 (perforin 1 (pore forming protein)): Prf1<tm1Sdz>/Prf1<tm1Sdz> PMID:10639149
- Ranbp9 (RAN binding protein 9): Ranbp9<Gt(RHA056)Byg>/Ranbp9<Gt(RHA056)Byg> PMID:21561988
- Rora (RAR-related orphan receptor alpha): Rora<sg>/Rora<sg> PMID:1590727
- Tcra-J (T cell receptor alpha, joining region): Tcra-J<tm1Tgi>/Tcra-J<tm1Tgi> PMID:10639149
- Tnf (tumor necrosis factor): Tnf<tm1Sek>/Tnf<tm1Sek> PMID:10639149

Identifier: MP:0003699
Parent terms: is a abnormal reproductive system physiology
Child terms with annotated genes: reduced female fertility (317); female infertility (424); abnormal ovulation (97); abnormal gestational length (13); abnormal ovary physiology (62); abnormal ovulation cycle (115); abnormal pregnancy (236); abnormal uterus physiology (30); abnormal oviduct physiology (2); abnormal female germ cell physiology (7); abnormal vagina physiology (5)
